# hsa-miR-548ad-5p

Organism: Homo sapiens
Source: DIANA-TarBase v9

Targets supported by HITS-CLIP (1):
AHDC1
